Gene set: Ethanolamine
Organism: Homo sapiens
Source: Harmonizome dataset MW Enzyme Metabolite Associations
Set type: metabolite
Association: protein-metabolite associations from low-throughput or high-throughput metabolomics studies
Measurement: association by data aggregation
Link: https://www.kegg.jp/entry/C00189

Genes (11):
- PLD1 (phospholipase D1)
- PTDSS2 (phosphatidylserine synthase 2)
- GPCPD1 (glycerophosphocholine phosphodiesterase 1)
- PHOSPHO1 (phosphoethanolamine/phosphocholine phosphatase 1)
- CHKA (choline kinase alpha)
- PLD4 (phospholipase D family member 4)
- CHKB (choline kinase beta)
- PLD2 (phospholipase D2)
- ETNK1 (ethanolamine kinase 1)
- ETNK2 (ethanolamine kinase 2)
- PLD3 (phospholipase D family member 3)
